Disease: mycosis fungoides
Species: Saccharomyces cerevisiae S288C
Database: Alliance of Genome Resources disease annotations
Description: A chronic, malignant T-cell lymphoma of the skin. In the late stages, the LYMPH NODES and viscera are affected.
Identifier: DOID:8691
Synonyms: MF; mycosis fungoides lymphoma
Parent terms: is a primary cutaneous T-cell non-Hodgkin lymphoma
Evidence codes: IEA electronic annotation

Associated genes (1):
- SOD2 (superoxide dismutase SOD2): marker via orthology, IEA based on SOD2 (Hsa)
